Organism: Danio rerio
Source: FishEnrichr library GO Biological Process 2018
Set type: genes annotated to a Gene Ontology biological process

Genes (53):
- ppp1caa (protein phosphatase 1, catalytic subunit, alpha isozyme a)
- ephb2a (eph receptor B2a)
- s1pr2 (sphingosine-1-phosphate receptor 2)
- ttc8 (tetratricopeptide repeat domain 8)
- ppp1cb (protein phosphatase 1, catalytic subunit, beta isozyme)
- rp1l1a (rp1 like 1a)
- blf (bloody fingers)
- klhl12 (kelch like family member 12)
- mapk9 (mitogen-activated protein kinase 9)
- wnt5b (wingless-type MMTV integration site family, member 5b)
- fyna (FYN proto-oncogene, Src family tyrosine kinase a)
- pak1 (p21 protein (Cdc42/Rac)-activated kinase 1)
- creb1a (cAMP responsive element binding protein 1a)
- glis2b (GLIS family zinc finger 2b)
- dnaaf11 (dynein axonemal assembly factor 11)
- tax1bp3 (Tax1 (human T-cell leukemia virus type I) binding protein 3)
- lpp (LIM domain containing preferred translocation partner in lipoma)
- prickle1a (prickle homolog 1a)
- dnaaf1 (dynein axonemal assembly factor 1)
- lbx1b (ladybird homeobox 1b)
- ift80 (intraflagellar transport 80 homolog (Chlamydomonas))
- mmp14a (matrix metallopeptidase 14a (membrane-inserted))
- rap1aa (RAP1A, member of RAS oncogene family a)
- fer (fer tyrosine kinase)
- wnt11 (wingless-type MMTV integration site family, member 11)
- appb (amyloid beta precursor protein b)
- csrp1a (cysteine and glycine rich protein 1a)
- bbs4 (Bardet-Biedl syndrome 4)
- daam1b (dishevelled associated activator of morphogenesis 1b)
- zeb2a (zinc finger E-box binding homeobox 2a)
- diaph2 (diaphanous related formin 2)
- lzts2a (leucine zipper, putative tumor suppressor 2a)
- def6a (DEF6 guanine nucleotide exchange factor a)
- ctsba (cathepsin Ba)
- amotl2a (angiomotin like 2a)
- map2k4b (mitogen-activated protein kinase kinase 4b)
- ofd1 (OFD1 centriole and centriolar satellite protein)
- mmp14b (matrix metallopeptidase 14b (membrane-inserted))
- nup62l (nucleoporin 62 like)
- adgra3 (adhesion G protein-coupled receptor A3)
- disc1 (DISC1 scaffold protein)
- gdf3 (growth differentiation factor 3)
- mkks (MKKS centrosomal shuttling protein)
- fynb (FYN proto-oncogene, Src family tyrosine kinase b)
- mcc (MCC regulator of WNT signaling pathway)
- gpc4 (glypican 4)
- ephb4a (eph receptor B4a)
- fibpb (FGF1 intracellular binding protein b)
- ppp1cbl (protein phosphatase 1, catalytic subunit, beta isoform, like)
- dsg2.1 (desmoglein 2, tandem duplicate 1)
- tmem67 (transmembrane protein 67)
- mcu (mitochondrial calcium uniporter)
- zeb2b (zinc finger E-box binding homeobox 2b)

Gene list: kmt2d
